# Thick nasal alae

Organism: Homo sapiens
Source: Enrichr library DisGeNET
Set type: genes associated with a disease
Resource: https://www.disgenet.org

Genes (10):
ABCC9 ANTXR1 INSR KCNH1 RPS6KA3 SIN3A SMARCA2 SMARCA4 SMARCE1 ZSWIM6
